duodenal adenocarcinoma cell
Homo sapiens, Harmonizome dataset TISSUES Curated Tissue Protein Expression Evidence Scores

Malignant neoplasms of the duodenum account for only 0.3-0.4% of tumors of the gastrointestinal tract. 25-45% of malignant neoplasms within the small bowel occur within the duodenum. Duodenal adenocarcinomas are usually located in the periampullary and intraampullary regions; they very rarely involve the duodenal bulb. There is an association of duodenal adenocarcinoma with Gardner's syndrome, Peutz-Jegher's syndrome, celiac disease, and Crohn's disease. (BRENDA Tissue and Enzyme Source Ontology, BTO_0001714)

Set type: tissue
Association: protein-tissue associations by integrating evidence from manual literature curation
Measurement: association by literature curation

Genes (1):
LZTR1
